Organism: Danio rerio
Source: FishEnrichr library GO Biological Process 2018
Set type: genes annotated to a Gene Ontology biological process

Genes (18):
- pla2g4ab (phospholipase A2, group IVAb (cytosolic, calcium-dependent))
- cdc14aa (cell division cycle 14Aa)
- psme2 (proteasome activator subunit 2)
- swap70b (switching B cell complex subunit SWAP70b)
- cdk2 (cyclin dependent kinase 2)
- gnl3 (G protein nucleolar 3)
- cdc25d (cell division cycle 25 homolog d)
- gnl2 (G protein nucleolar 2)
- cdc14ab (cell division cycle 14Ab)
- cdc25b (cell division cycle 25B)
- cdc14b (cell division cycle 14B)
- cdkn1ba (cyclin dependent kinase inhibitor 1Ba)
- pla2g4aa (phospholipase A2, group IVAa (cytosolic, calcium-dependent))
- psme1 (proteasome activator subunit 1)
- atm (ATM serine/threonine kinase)
- psme3 (proteasome activator subunit 3)
- ercc3 (ERCC excision repair 3, TFIIH core complex helicase subunit)
- cdkn1bb (cyclin dependent kinase inhibitor 1Bb)

Gene set: regulation of mitotic cell cycle phase transition (GO:1901990)
